# abnormal line of Schwalbe morphology

Organism: Mus musculus
Source: Mouse Genome Informatics, Mammalian Phenotype annotations of single-gene genotypes

any structural anomaly of the thickened peripheral margin of the vitreous membrane of the cornea

Genes whose perturbation gives this phenotype (2):
- Bmp4 (bone morphogenetic protein 4): Bmp4<tm1Blh>/Bmp4<+> PMID:11722794
- Foxc1 (forkhead box C1): Foxc1<tm1Blh>/Foxc1<+> PMID:10767326

Identifier: MP:0006250
Synonyms: abnormal Schwalbe's ring morphology
Parent terms: is a abnormal trabecular meshwork morphology
